Smith-McCort dysplasia ORPHA:178355
Homo sapiens, Enrichr library Orphanet Augmented 2021

Set type: genes associated with a disease
Resource: http://www.orphadata.org/

Genes (102):
- ABHD18 (abhydrolase domain containing 18)
- ABRAXAS1 (abraxas 1, BRCA1 A complex subunit)
- ACAP2 (ArfGAP with coiled-coil, ankyrin repeat and PH domains 2)
- AGTPBP1 (ATP/GTP binding carboxypeptidase 1)
- ANKRD12 (ankyrin repeat domain 12)
- ARID4A (AT-rich interaction domain 4A)
- ARID4B (AT-rich interaction domain 4B)
- ARK2N (arkadia (RNF111) N-terminal like PKA signaling regulator 2N)
- ARMC8 (armadillo repeat containing 8)
- ATAD2B (ATPase family AAA domain containing 2B)
- ATF7IP (activating transcription factor 7 interacting protein)
- BLTP3B (bridge-like lipid transfer protein family member 3B)
- CARF (calcium responsive transcription factor)
- CDC40 (cell division cycle 40)
- CENPC (centromere protein C)
- CEP85L (centrosomal protein 85L)
- CNOT2 (CCR4-NOT transcription complex subunit 2)
- CNOT6L (CCR4-NOT transcription complex subunit 6 like)
- CRBN (cereblon)
- CREBRF (CREB3 regulatory factor)
- DPP8 (dipeptidyl peptidase 8)
- DYM (dymeclin)
- ELF2 (E74 like ETS transcription factor 2)
- EPC1 (enhancer of polycomb 1)
- EPS15 (epidermal growth factor receptor pathway substrate 15)
- FAM204A (family with sequence similarity 204 member A)
- FAM76A (family with sequence similarity 76 member A)
- FBXL3 (F-box and leucine rich repeat protein 3)
- FBXL4 (F-box and leucine rich repeat protein 4)
- FNIP1 (folliculin interacting protein 1)
- FOXN2 (forkhead box N2)
- GDAP2 (ganglioside induced differentiation associated protein 2)
- GPATCH2L (G-patch domain containing 2 like)
- HELQ (helicase, POLQ like)
- HELZ (helicase with zinc finger)
- HYCC2 (hyccin PI4KA lipid kinase complex subunit 2)
- INO80D (INO80 complex subunit D)
- INTS6 (integrator complex subunit 6)
- KDM5A (lysine demethylase 5A)
- KLHL24 (kelch like family member 24)
- KLHL28 (kelch like family member 28)
- MARCHF7 (membrane associated ring-CH-type finger 7)
- MBD5 (methyl-CpG binding domain protein 5)
- MCPH1 (microcephalin 1)
- METTL25 (methyltransferase like 25)
- MIER1 (MIER1 transcriptional regulator)
- MORC3 (MORC family CW-type zinc finger 3)
- MYNN (myoneurin)
- NPAT (nuclear protein, coactivator of histone transcription)
- OSBPL8 (oxysterol binding protein like 8)
- PAPOLG (poly(A) polymerase gamma)
- PCMTD1 (protein-L-isoaspartate (D-aspartate) O-methyltransferase domain containing 1)
- PGGT1B (protein geranylgeranyltransferase type I subunit beta)
- PHC3 (polyhomeotic homolog 3)
- POLK (DNA polymerase kappa)
- PPP1R12A (protein phosphatase 1 regulatory subunit 12A)
- RAB33B (RAB33B, member RAS oncogene family)
- RC3H1 (ring finger and CCCH-type domains 1)
- RCHY1 (ring finger and CHY zinc finger domain containing 1)
- RICTOR (RPTOR independent companion of MTOR complex 2)
- RO60 (Ro60, Y RNA binding protein)
- ROCK1 (Rho associated coiled-coil containing protein kinase 1)
- RSBN1 (round spermatid basic protein 1)
- SENP6 (SUMO specific peptidase 6)
- SENP7 (SUMO specific peptidase 7)
- SETDB2 (SET domain bifurcated histone lysine methyltransferase 2)
- SHOC2 (SHOC2 leucine rich repeat scaffold protein)
- SP4 (Sp4 transcription factor)
- STYX (serine/threonine/tyrosine interacting protein)
- SWT1 (SWT1 RNA endoribonuclease homolog)
- TCEANC (transcription elongation factor A N-terminal and central domain containing)
- TENT2 (terminal nucleotidyltransferase 2)
- THAP6 (THAP domain containing 6)
- THUMPD1 (THUMP domain 1 NAT10 acetyltransferase adaptor)
- TRDMT1 (tRNA aspartic acid methyltransferase 1)
- TRIM13 (tripartite motif containing 13)
- UBE2D3 (ubiquitin conjugating enzyme E2 D3)
- UBR2 (ubiquitin protein ligase E3 component n-recognin 2)
- USF3 (upstream transcription factor family member 3)
- USP15 (ubiquitin specific peptidase 15)
- VCPIP1 (valosin containing protein interacting protein 1)
- WDR7 (WD repeat domain 7)
- XRN1 (5'-3' exoribonuclease 1)
- ZC3H6 (zinc finger CCCH-type containing 6)
- ZMYM5 (zinc finger MYM-type containing 5)
- ZMYM6 (zinc finger MYM-type containing 6)
- ZNF136 (zinc finger protein 136)
- ZNF148 (zinc finger protein 148)
- ZNF277 (zinc finger protein 277)
- ZNF292 (zinc finger protein 292)
- ZNF345 (zinc finger protein 345)
- ZNF383 (zinc finger protein 383)
- ZNF429 (zinc finger protein 429)
- ZNF430 (zinc finger protein 430)
- ZNF451 (zinc finger protein 451)
- ZNF527 (zinc finger protein 527)
- ZNF555 (zinc finger protein 555)
- ZNF564 (zinc finger protein 564)
- ZNF570 (zinc finger protein 570)
- ZNF654 (zinc finger protein 654)
- ZNF708 (zinc finger protein 708)
- ZNF766 (zinc finger protein 766)
